# PMC5668291-41598 2017 14568 MOESM2 ESM.xls-Hce Vs Hco Up-Regulated Genes-Gene

Organism: Homo sapiens
Source: Enrichr library Rummagene signatures
Set type: gene sets mined from supplementary tables of open-access papers
Resource: https://rummagene.com/

Labelled up (54):
- ABAT (4-aminobutyrate aminotransferase)
- ABCB9 (ATP binding cassette subfamily B member 9)
- ACE2 (angiotensin converting enzyme 2)
- ADAMTS15 (ADAM metallopeptidase with thrombospondin type 1 motif 15)
- ALB (albumin)
- ALDH9A1 (aldehyde dehydrogenase 9 family member A1)
- ANKRD35 (ankyrin repeat domain 35)
- AREG (amphiregulin)
- C4BPA (complement component 4 binding protein alpha)
- CCR10 (C-C motif chemokine receptor 10)
- CD5L (CD5 molecule like)
- CRABP2 (cellular retinoic acid binding protein 2)
- DNAJC6 (DnaJ heat shock protein family (Hsp40) member C6)
- F3 (coagulation factor III, tissue factor)
- GTF2IRD1 (GTF2I repeat domain containing 1)
- GZMA (granzyme A)
- HBB (hemoglobin subunit beta)
- HBD (hemoglobin subunit delta)
- HEY1 (hes related family bHLH transcription factor with YRPW motif 1)
- HOXB3 (homeobox B3)
- HOXB4 (homeobox B4)
- HOXB6 (homeobox B6)
- HOXB8 (homeobox B8)
- HOXC6 (homeobox C6)
- KCNK10 (potassium two pore domain channel subfamily K member 10)
- MMP1 (matrix metallopeptidase 1)
- MZB1 (marginal zone B and B1 cell specific protein)
- NTS (neurotensin)
- PANX2 (pannexin 2)
- PIN1 (peptidylprolyl cis/trans isomerase, NIMA-interacting 1)
- PITX2 (paired like homeodomain 2)
- PLA2G2F (phospholipase A2 group IIF)
- PLCXD3 (phosphatidylinositol specific phospholipase C X domain containing 3)
- PLSCR4 (phospholipid scramblase 4)
- PNLIPRP2 (pancreatic lipase related protein 2 (gene/pseudogene))
- PRNP (prion protein (Kanno blood group))
- PRUNE2 (prune homolog 2 with BCH domain)
- PSTPIP2 (proline-serine-threonine phosphatase interacting protein 2)
- RAB3B (RAB3B, member RAS oncogene family)
- RDH16 (retinol dehydrogenase 16)
- RTN1 (reticulon 1)
- S100G (S100 calcium binding protein G)
- SERPINB2 (serpin family B member 2)
- SFTPD (surfactant protein D)
- SLC14A1 (solute carrier family 14 member 1 (Kidd blood group))
- SLC15A2 (solute carrier family 15 member 2)
- SLN (sarcolipin)
- SPP1 (secreted phosphoprotein 1)
- SULF2 (sulfatase 2)
- TFF2 (trefoil factor 2)
- TNFRSF17 (TNF receptor superfamily member 17)
- TNFRSF4 (TNF receptor superfamily member 4)
- TNFSF13B (TNF superfamily member 13b)
- TPH1 (tryptophan hydroxylase 1)

Study: PMC5668291
